Organism: Homo sapiens
Source: Probes & Drugs

Targets (14):
- AKT1 (AKT serine/threonine kinase 1): covalent; biochemical pActivity 4.96
- CDC25B (cell division cycle 25B): biochemical pActivity 5.56
- BOTA: covalent
- EHMT2 (euchromatic histone lysine methyltransferase 2): biochemical pActivity 5.7
- DUSP6 (dual specificity phosphatase 6): biochemical pActivity 4.7
- DUSP1 (dual specificity phosphatase 1): cellular pActivity 5.07
- IDO1 (indoleamine 2,3-dioxygenase 1): biochemical pActivity 6.0
- NSD1 (nuclear receptor binding SET domain protein 1): biochemical pActivity 5.7
- MAOB (monoamine oxidase B): cellular pActivity 5.82
- SNCA (synuclein alpha): biochemical pActivity 4.82
- EHMT1 (euchromatic histone lysine methyltransferase 1): biochemical pActivity 4.85
- PIN1 (peptidylprolyl cis/trans isomerase, NIMA-interacting 1): biochemical pActivity 5.3
- MAOA (monoamine oxidase A): biochemical pActivity 5.46; cellular pActivity 5.11
- MAP2K1 (mitogen-activated protein kinase kinase 1): biochemical pActivity 6.42

Compound: NAPHTHOQUINONE
